# PMC10037588__F6

Organism: Homo sapiens
Source: Harmonizome dataset PFOCR Pathway Figure Associations 2024
Set type: pathway
Association: protein-pathway associations extracted from figures in published literature
Measurement: association by literature curation

Reassessing the Abundance of miRNAs in the Human Pancreas and Rodent Cell Lines and Its Implication (Pathway Figure Optical Character Recognition, )

Genes (12):
- INS (insulin)
- ELK1 (ETS transcription factor ELK1)
- CBL (Cbl proto-oncogene)
- EIF4E (eukaryotic translation initiation factor 4E)
- FOXO1 (forkhead box O1)
- POC1A (POC1 centriolar protein A)
- INSR (insulin receptor)
- FAS (Fas cell surface death receptor)
- GRB2 (growth factor receptor bound protein 2)
- BAD (BCL2 associated agonist of cell death)
- RHEB (Ras homolog, mTORC1 binding)
- TSC2 (TSC complex subunit 2)

Study: PMC10037588
Link: https://pfocr.wikipathways.org/figures/PMC10037588__F6.html
